Organism: Homo sapiens
Source: Harmonizome dataset GO Biological Process Annotations
Set type: biological process
Association: gene-biological process associations from curated gene annotations
Measurement: association by literature curation

Genes (9):
- JAG1 (jagged canonical Notch ligand 1)
- HES5 (hes family bHLH transcription factor 5)
- USH1C (USH1 protein network component harmonin)
- GFI1 (growth factor independent 1 transcriptional repressor)
- MCOLN3 (mucolipin TRP cation channel 3)
- MYO6 (myosin VI)
- GRXCR1 (glutaredoxin and cysteine rich domain containing 1)
- CUX1 (cut like homeobox 1)
- POU4F3 (POU class 4 homeobox 3)

Gene list: auditory receptor cell differentiation
The process in which a relatively unspecialized cell acquires specialized features of an auditory hair cell. (Gene Ontology, GO_0042491)
Link: http://amigo.geneontology.org/amigo/term/GO:0042491
